# regulation of multicellular organism growth

Organism: Homo sapiens
Source: Harmonizome dataset GO Biological Process Annotations 2015
Set type: biological process

Any process that modulates the frequency, rate or extent of growth of the body of an organism so that it reaches its usual body size. (Gene Ontology, GO_0040014)

Genes (68):
- NCOR1 (nuclear receptor corepressor 1)
- HDAC3 (histone deacetylase 3)
- GPR21 (G protein-coupled receptor 21)
- GH1 (growth hormone 1)
- PRLH (prolactin releasing hormone)
- CACNA2D2 (calcium voltage-gated channel auxiliary subunit alpha2delta 2)
- PLAC8 (placenta associated 8)
- PTPN11 (protein tyrosine phosphatase non-receptor type 11)
- SOD1 (superoxide dismutase 1)
- SGPL1 (sphingosine-1-phosphate lyase 1)
- APP (amyloid beta precursor protein)
- RAI1 (retinoic acid induced 1)
- SPR (sepiapterin reductase)
- DRD2 (dopamine receptor D2)
- CREB1 (cAMP responsive element binding protein 1)
- CSF1 (colony stimulating factor 1)
- GPAT4 (glycerol-3-phosphate acyltransferase 4)
- PTCH1 (patched 1)
- STAT5A (signal transducer and activator of transcription 5A)
- MBD5 (methyl-CpG binding domain protein 5)
- PIK3CA (phosphatidylinositol-4,5-bisphosphate 3-kinase catalytic subunit alpha)
- FOXS1 (forkhead box S1)
- CELF1 (CUGBP Elav-like family member 1)
- ANKRD26 (ankyrin repeat domain 26)
- GHRL (ghrelin and obestatin prepropeptide)
- GHRHR (growth hormone releasing hormone receptor)
- BBS2 (Bardet-Biedl syndrome 2)
- GHRH (growth hormone releasing hormone)
- SLC6A3 (solute carrier family 6 member 3)
- DRD3 (dopamine receptor D3)
- ATRN (attractin)
- SPTBN4 (spectrin beta, non-erythrocytic 4)
- PRL (prolactin)
- POU3F2 (POU class 3 homeobox 2)
- PPIB (peptidylprolyl isomerase B)
- ADRB1 (adrenoceptor beta 1)
- GHR (growth hormone receptor)
- LGMN (legumain)
- DIO3 (iodothyronine deiodinase 3)
- AGT (angiotensinogen)
- STAT5B (signal transducer and activator of transcription 5B)
- STAT3 (signal transducer and activator of transcription 3)
- GAMT (guanidinoacetate N-methyltransferase)
- HSF1 (heat shock transcription factor 1)
- FGFR2 (fibroblast growth factor receptor 2)
- FTO (FTO alpha-ketoglutarate dependent dioxygenase)
- NIPBL (NIPBL cohesin loading factor)
- ADRB2 (adrenoceptor beta 2)
- BBS4 (Bardet-Biedl syndrome 4)
- GPAM (glycerol-3-phosphate acyltransferase, mitochondrial)
- FXN (frataxin)
- GDF5 (growth differentiation factor 5)
- ADRB3 (adrenoceptor beta 3)
- NPPC (natriuretic peptide C)
- CHD7 (chromodomain helicase DNA binding protein 7)
- TNKS2 (tankyrase 2)
- BCL2 (BCL2 apoptosis regulator)
- HTRA2 (HtrA serine peptidase 2)
- STC2 (stanniocalcin 2)
- MKKS (MKKS centrosomal shuttling protein)
- AFG3L2 (AFG3 like matrix AAA peptidase subunit 2)
- POU1F1 (POU class 1 homeobox 1)
- GHSR (growth hormone secretagogue receptor)
- NPY1R (neuropeptide Y receptor Y1)
- ATP8A2 (ATPase phospholipid transporting 8A2)
- IGF1 (insulin like growth factor 1)
- ATXN2 (ataxin 2)
- IKZF1 (IKAROS family zinc finger 1)

Link: http://amigo.geneontology.org/amigo/term/GO:0040014
